Organism: Homo sapiens
Source: Harmonizome

CDH1, HGF, LRP5, LRP6 (PMC2684867__F1; VHL Loss of Function and Its Impact on Oncogenic Signaling Networks in Clear Cell Renal Cell Carcinoma (Pathway Figure Optical Character Recognition, ))
APC, CTNNB1, GSK3B, WNT11 (PMC1600679__F7; Summary of changes in the Wnt/Beta-catenin pathway in pancreatic adenocarcinoma (Pathway Figure Optical Character Recognition, ))
CYP2C8, CYP2C9, CYP2J2, FGF2 (PMC2962793__F2; Cytochrome P450 epoxygenase expression in tumor cell compartments and their potential role in cell-cell communication in the tumor stroma (Pathway Figure Optical Character Recognition, ))
MMP2, NODAL, SMAD2, SMAD3, TIMP1 (PMC3069932__F9; Proposed role of Nodal in human placental development and mechanism of Nodal-regulated trophoblast invasion (Pathway Figure Optical Character Recognition, ))
AMTN, TAB2, TIRAP, TRA, TRADD, TRAF6 (PMC1885811__F4; Web-accessible pathway navigator (Pathway Figure Optical Character Recognition, ))
FURIN, SMAD2, SMAD3 (PMC2586270__F6; Furin action in pituitary gonadotrope cells (Pathway Figure Optical Character Recognition, ))
MAVS, SPN, TLR3 (PMC2788213__F4; Systems-Level Comparison of Host-Responses Elicited by Avian H5N1 and Seasonal H1N1 Influenza Viruses in Primary Human Macrophages (Pathway Figure Optical Character Recognition, ))
BMP2, CDC42, RAC1 (PMC2824626__F1; Pathway for cholesterol synthesis from 3-hydroxy-3-methylglutaryl coenzyme A (HMG CoA) by HMG CoA reductase and its inhibition by statins (Pathway Figure Optical Character Recognition, ))
CXCR4, MMP2, MMP9, TIMP3 (PMC3046452__F7; Melatonin regulation of breast cancer cell invasion (Pathway Figure Optical Character Recognition, ))
ABCG5, ABCG8, ACAT2, MTTP, TG (PMC3216277__F1; Within the intestinal lumen, the micellar solubilization of sterols facilitates movement through the diffusion barrier overlying the surface of the absorptive cells (Pathway Figure Optical Character Recognition, ))
ADH4, ADH6, ENO1, ENO2, TPI1 (PMC2533145__F10; Rap1 and glycolytic/TCA cycle reaction (Pathway Figure Optical Character Recognition, ))
BMP2, CCL3, HGF, IL27, IL3, IL7 (PMC3234318__F1; OB inhibition by MM cells (Pathway Figure Optical Character Recognition, ))
EGF, EGFR, MTOR (PMC2946515__F3; Mutant epidermal growth factor receptor, EGFRvIII, promotes cell survival and proliferation by preferential signaling through the phosphotidyinositol-3-kinase (PI3K) pathway (Pathway Figure Optical Character Recognition, ))
AR, B2M, FAS (PMC2832945__F7; Proposed mechanism for B2M mAb inhibition of AR and cell proliferation, survival, and progression through a MAPK/SREBP-1 signaling pathway in prostate cancer cells (Pathway Figure Optical Character Recognition, ))
ORAI2, ORAI3, STIM2 (PMC2585609__F1; A schematic representation of the functional domains of Stim and Orai proteins (Pathway Figure Optical Character Recognition, ))
ACE, ACE2, MLN, STAT3 (PMC3075080__F3; Proposed ACE2/ANG-(1-7)/Mas signaling pathways in the central nervous system (Pathway Figure Optical Character Recognition, ))
PCNA, POLK, XPA, XPC (PMC3139800__F1; Regulation of endonuclease activity in human nucleotide excision repair (Pathway Figure Optical Character Recognition, ))
CAT, EGF, EPS15, HRG, PXN (PMC1682017__F4; Effect of increased HER2 expression on phosphorylation sites within the EGFR signaling network (Pathway Figure Optical Character Recognition, ))
SKI, SPHK1, SPHK2, TLR4 (PMC3000610__F6; Proposed working hypothesis (Pathway Figure Optical Character Recognition, ))
BAD, BAX, BID, CAD, ENDOG, FAS (PMC2790539__F1; Apoptosis in cerebral ischemia and reperfusion (Pathway Figure Optical Character Recognition, ))
FURIN, HAMP, HFE, TF (PMC2966904__F7; Proposed scheme of the signaling pathway by TfR2 and HFE (Pathway Figure Optical Character Recognition, ))
GC, GCGR, SGK1, SGK2, SGK3 (PMC3192861__F10; A schematic model of GC-mediated acute activation of NHE3 via SGK3 (Pathway Figure Optical Character Recognition, ))
IGF1, IGF1R, TGFA (PMC2658783__F2; The erbB family and the IGF/IGF-1R system (Pathway Figure Optical Character Recognition, ))
CUL1, RBX1, SKP1 (PMC3193469__F6; Model of GA-induced DELLA protein degradation and the regulation of PIF protein function (Pathway Figure Optical Character Recognition, ))
CDC42, SMAD3, SMAD4 (PMC2635127__F3; Small GTPase non-Smad pathway (Pathway Figure Optical Character Recognition, ))
GRB2, LRP5, LRP6 (PMC2773007__F8; Integration of the Beta-Catenin-Dependent Wnt Pathway with Integrin Signaling through the Adaptor Molecule Grb2 (Pathway Figure Optical Character Recognition, ))
CRP, LTA, LTB (PMC2663527__F1; The formation of leukotrienes (LTs) through the 5-lipoxygenase pathway of arachidonic acid metabolism, and the effects of LT inhibitors in different contexts (Pathway Figure Optical Character Recognition, ))
CBL, FYN, MARK2, MET, NEK9 (PMC2816026__F7; Met signal transduction exploited by InlB from L (Pathway Figure Optical Character Recognition, ))
APOD, GAP43, LOX (PMC3159108__F9; Putative model integrating lipid peroxidation, phospholipids turnover, AA signaling, and SZ symptomatology (Pathway Figure Optical Character Recognition, ))
GRB2, JAK2, NF1 (PMC3226315__F1; Recent focus in JMML has concentrated on using the information gained from knowledge of these molecular defects in order to design targeted drug therapy (Pathway Figure Optical Character Recognition, ))

Collection: PFOCR Pathway Figure Associations 2023
